Organism: Rattus norvegicus
Source: SMPDB, Enrichment Map gene sets
Note: members projected from human orthologs

Genes (10):
Gpd1 Plpp1 Akr1b1 Plpp2 Lipc Gpd2 Lpl Gpam Aldh3a1 Agpat1

Pathway: Glycerol Kinase Deficiency
Identifier: SMP0000187
